Curated Gene Ontology annotations of one organism
Evidence codes: EXP inferred from experiment

cyanuric acid amidohydrolase activity (molecular function, GO:0018753)
- BRAO375_2640015 (Cyanuric acid amidohydrolase): enables, EXP PMID:28235873

Organism: Bradyrhizobium sp. ORS 375
